# PMC3904823-pone.0084611.s009.docx-0-DOX On DOX48 - DOWN 498 Edge 7 1

Organism: Homo sapiens
Source: Enrichr library Rummagene signatures
Set type: gene sets mined from supplementary tables of open-access papers
Resource: https://rummagene.com/

Labelled down (401):
ABCB6, ABHD5, ABTB3, ACAA1, ACLY, ACOT7, ACTA2, ADA, ADAM15, ADCK5, ADCY3, ADM, ADRM1, AEN, AGBL5, AGPAT2, AK1, AKR7A2, AKR7A3, AKR7L, AKT1, ALDOA, AP1S1, AP2S1, AP3B2,
ARFGAP1, ARHGEF18, ARL6IP1, ARPC5L, ATF3, ATOX1, ATP1A1, ATP1B3, ATP5MF, ATP6V0B, ATP6V0C, ATP6V0D1, ATP6V1E1, ATP6V1F, ATRIP, AURKAIP1, AVPI1, B4GALT1, BAIAP2, BAX, BCAP31, BMP7, BRMS1, BRPF1, CABYR,
CCDC3, CCM2, CCND3, CCS, CD151, CD81, CDC25B, CDC37, CDIPT, CDKN1A, CDR2L, CEBPA, CEBPB, CFL1, CHSY1, CIAO2B, CIB1, CKS2, CLPTM1, CNFN, COQ8A, CORO1B, COX4I1, COX5B, COX6B1,
COX7A2, COX7A2P2, COX8A, CRELD2, CRISPLD2, CSNK2B, CST3, CTH, CTNNA1, CTSB, CTSL, CTSV, CYC1, CYTH2, DACT3, DBI, DCAF7, DCXR, DDOST, DEDD2, DEXI, DGKQ, DGUOK, DHDH, DHRS3,
DNLZ, DOLK, DPYSL4, DRAP1, DUSP5, DYNLL1, ECHS1, EDF1, EGR1, EHD1, EI24, EIF2B2, EIF4A3, ENDOG, EPAS1, ESPN, EXOC7, F2R, FADS1, FAM177A1, FAM53C, FAM89A, FASN, FAU, FDX2,
FGFR3, FGFRL1, FOSB, FOXC1, FRAT2, FSCN1, FUCA1, FZD9, G6PD, GADD45A, GADD45B, GALR2, GAPDH, GDF15, GGA1, GLIPR2, GLS2, GM2A, GNAS, GPAA1, GPC1, GPRC5C, GPS1, GPS2, GPX4,
GRIN2C, GRPEL1, GUK1, GYG1, H2AC18, H2AC19, H2AC20, H2AC21, H2AC25, H2AC4, H2AC8, H2AJ, H2AZ1, H2BC13, H3-3A, H3-5, HAGH, HBEGF, HES2, HES6, HGS, HIC2, HOXA5, HPCAL1, HRAS,
HSPA1A, HSPB1, ID2, IDH2, IFT38, IL17D, IMPA2, INPP1, INPPL1, IRX2, ISCU, ISG15, ITIH5, ITPRIPL2, JAG2, KAT8, KCTD5, KIAA2013, KREMEN2, LAIR1, LAIR2, LAMTOR2, LAPTM4B, LFNG, LMF2,
LMNA, LRPAP1, MAFB, MAN1B1, MATN2, MCOLN1, MDH2, MDK, METRN, MFGE8, MGAT1, MIB2, MICOS10-NBL1, MIF, MLEC, MMP15, MRPL33, MRPL53, MRPS12, MRPS6, MSH3, MSX1, MTCH1, MTFP1, MXD4,
MYL6, NACC2, NADSYN1, NARF, NBL1, NCOA4, NDUFA13, NDUFA7, NDUFB2, NEU1, NINJ1, NMB, NME1-NME2, NME2, NME2P1, NOP56, NOTCH1, NPEPL1, NSMF, NTRK1, NUDT16L1, NXF1, OAZ1, ODC1, ORC6,
OTUB1, PAM16, PCLAF, PCNA, PDLIM7, PGAP6, PGD, PGRMC1, PHETA1, PHLDA2, PHPT1, PHYH, PKM, PMPCA, POLDIP3, POLR2A, POLR2F, POLR2H, POR, PPM1D, PPP1CA, PRDX1, PRDX6, PRMT1, PRNP,
PRR7, PSMB10, PTPN1, PTTG1, PTTG2, PTTG3P, RAB37, RAB7A, RACK1, RALGDS, RAP1GAP, RASD1, RBM38, RBPMS2, RET, RFNG, RHBDD2, RHBDF1, RHBDF2, RHOT2, RNPS1, ROCK2, ROM1, RPL32, RPL34,
RPL38, RPLP2, RPS10, RPS15, RPS19, RPS24, RPS27, RRAGA, S100A13, SAC3D1, SAT1, SBF1, SCYL1, SDC1, SDHA, SELENOK, SERF2, SERPINE2, SERPINH1, SERTAD1, SFN, SHCBP1, SIRPA, SLC25A25, SLC25A39,
SLC25A51, SLC25A52, SLC29A4, SLC2A8, SLC30A3, SLC33A2, SLC3A2, SLC44A4, SLC49A4, SLC6A8, SLC7A5, SLC9A1, SMAP2, SNRPB, SOD1, SOD2, SPHK1, SRF, SRSF5, SSR4, STUB1, STX5, SULF2, SUMO3, SURF1,
SUSD6, SYNM, SYVN1, TAP1, TAX1BP3, TBX2, TCAF1, TENT5A, TESC, TESK1, TEX264, TFF1, TFF3, TLCD1, TMA7, TMA7B, TMBIM6, TMEM134, TMEM158, TMEM208, TNFRSF10A, TNFRSF10B, TNFRSF10C, TNFRSF10D, TP53I13,
TPI1, TRIM8, TSEN34, TSPAN17, TSPAN4, TSPO, TYMS, UBA52, UBB, UBL5, UFSP1, UNC93B1, UPP1, UQCRQ, VASN, VPS37D, WDR1, WDR74, XPC, YBX3, ZDHHC9, ZNF324, ZNF324B, ZNF593, ZNHIT1,
ZP3

Study: PMC3904823
